Organism: Gallus gallus
Source: Gene Ontology annotations
Aspect: molecular function
Evidence codes: IBA biological aspect of ancestor; IEA electronic annotation

Genes annotated directly (3):
- NMNAT1: enables, IEA
- NMNAT2: enables, IEA; IBA
- NMNAT3: enables, IEA; IBA

GO term: nicotinamide-nucleotide adenylyltransferase activity
Catalysis of the reaction: beta-nicotinamide D-ribonucleotide + ATP + H+ = diphosphate + NAD+.
Identifier: GO:0000309
Synonyms: ATP:nicotinamide-nucleotide adenylyltransferase activity
Parent terms: is a adenylyltransferase activity
